TBRG4
Homo sapiens, miEAA, NPInter mature

microRNAs (5):
- hsa-miR-29a-5p
- hsa-miR-29b-2-5p
- hsa-miR-15b-5p
- hsa-miR-384
- hsa-miR-28-3p
